Factor: Stab1 (stabilin 1)
Species: Mus musculus
Database: ChIP-Atlas target genes
Method: ChIP-seq peaks within 1 kb of the transcription start site, averaged over public experiments; at most 1,000 genes are listed

Genes ranked by mean peak score (3):
- Oasl1 (2'-5' oligoadenylate synthetase-like 1)
- Rps29 (ribosomal protein S29)
- Asmt (acetylserotonin O-methyltransferase)
